Organism: Homo sapiens
Source: Harmonizome dataset HMDB Metabolites of Enzymes
Set type: metabolite
Association: protein-metabolite associations by manual literature curation
Measurement: association by literature curation

Genes (34):
LPL, LIPG, LIPE, MTTP, CEL, PNLIPRP2, PNPLA4, CES1, CPT1B, PNPLA3, MOGAT2, P4HB, CPT1A, LIPF, PNLIP, LIPA, APOE, MGLL, CETP, DGAT2, APOA5, APOB, SLC27A1, PNLIPRP1, CPT2,
MOGAT3, DGAT1, LIPC, APOC3, APOA4, APOA1, CD36, PLB1, MOGAT1

Set: TG(18:1(11Z)/20:2n6/20:3n6)
Link: http://www.hmdb.ca/metabolites/HMDB49438
